microRNA set: UAUACAG
Species: Mus musculus
Database: miEAA, miRBase Seed family mature

microRNAs (1):
mmu-let-7f-2-3p
